# prolactinoma

Organism: Xenopus laevis
Source: Alliance of Genome Resources disease annotations
Evidence codes: IEA electronic annotation

A pituitary adenoma which secretes PROLACTIN, leading to HYPERPROLACTINEMIA. Clinical manifestations include AMENORRHEA; GALACTORRHEA; IMPOTENCE; HEADACHE; visual disturbances; and CEREBROSPINAL FLUID RHINORRHEA.

Associated genes (14):
- egfr.S (epidermal growth factor receptor S homeolog): implicated via orthology, IEA based on EGFR (Hsa)
- prl.2.S (prolactin, gene 2 S homeolog): marker via orthology, IEA based on PRL (Hsa)
- egfr.L (epidermal growth factor receptor L homeolog): implicated via orthology, IEA based on EGFR (Hsa)
- cebpd.L (CCAAT enhancer binding protein delta L homeolog): marker via orthology, IEA based on CEBPD (Hsa)
- bmp4.S (bone morphogenetic protein 4 S homeolog): marker via orthology, IEA based on BMP4 (Hsa)
- hpgd.S (15-hydroxyprostaglandin dehydrogenase S homeolog): marker via orthology, IEA based on HPGD (Hsa)
- prl.L (prolactin, gene 1 L homeolog): marker via orthology, IEA based on PRL (Hsa)
- bmp4.L (bone morphogenetic protein 4 L homeolog): marker via orthology, IEA based on BMP4 (Hsa)
- prl.2.L (prolactin, gene 2 L homeolog): marker via orthology, IEA based on PRL (Hsa)
- ptgs2.S (prostaglandin-endoperoxide synthase 2S homeolog): marker via orthology, IEA based on PTGS2 (Hsa)
- ptgs2.L (prostaglandin-endoperoxide synthase 2 L homeolog): marker via orthology, IEA based on PTGS2 (Hsa)
- prl.S (prolactin, gene 1 S homeolog): marker via orthology, IEA based on PRL (Hsa)
- hpgd.L (15-hydroxyprostaglandin dehydrogenase L homeolog): marker via orthology, IEA based on HPGD (Hsa)
- cebpd.S (CCAAT enhancer binding protein delta S homeolog): marker via orthology, IEA based on CEBPD (Hsa)

Identifier: DOID:5394
Synonyms: lactotroph adenoma; lactotroph adenomas; Macroprolactinoma; macroprolactinomas; Microprolactinoma; microprolactinomas
Parent terms: is a functioning pituitary adenoma
